# norepinephrine:sodium symporter activity (GO:0005334)

Organism: Rattus norvegicus
Source: miEAA, GO Annotations indirect mature

microRNAs (1):
- rno-miR-181a-5p
